# hearing loss, autosomal recessive 94

Organism: Homo sapiens
Source: GenCC gene-disease validity submissions

Genes (1):
- NARS2 (asparaginyl-tRNA synthetase 2, mitochondrial): limited (autosomal recessive, Labcorp Genetics (formerly Invitae)) PMID:25807530

Identifier: MONDO:0032749
